Organism: Homo sapiens
Source: Gene Ontology annotations
Aspect: biological process
Evidence codes: IDA direct assay; IEA electronic annotation; ISS sequence or structural similarity

Genes annotated directly (16):
- BMP10 (bone morphogenetic protein 10): involved in, IEA; ISS PMID:10072785
- CCNB1 (cyclin B1): involved in, IEA
- CDK1 (cyclin dependent kinase 1): involved in, IEA
- FGF2 (fibroblast growth factor 2): involved in, IDA PMID:9553078; IEA
- GLI1 (GLI family zinc finger 1): involved in, IDA PMID:28583401
- MIR17HG (miR-17-92a-1 cluster host gene): involved in, ISS (occurs in heart ventricle wall; occurs in post-juvenile adult stage); ISS (occurs in neonate stage)
- MIR199A1 (microRNA 199a-1): involved in, ISS (results in division of fetal cardiomyocyte)
- MIR19B1 (microRNA 19b-1): involved in, ISS (occurs in neonate stage)
- MIR204 (microRNA 204): involved in, ISS (acts on population of fetal cardiomyocyte; acts on population of cardiac muscle cell)
- MIR509-1 (microRNA 509-1): involved in, IDA PMID:28111633
- MIR548C (microRNA 548c): involved in, IDA PMID:28111633
- MIR590 (microRNA 590): involved in, ISS (results in division of fetal cardiomyocyte)
- NRG1 (neuregulin 1): involved in, IDA PMID:9553078
- PIM1 (Pim-1 proto-oncogene, serine/threonine kinase): involved in, IDA PMID:21474815
- YAP1 (Yes1 associated transcriptional regulator): involved in, IEA
- ZFPM2 (zinc finger protein, FOG family member 2): involved in, ISS (happens during embryo stage); IEA

Genes annotated directly: involved in, ISS (4):
- TGFBR3 (transforming growth factor beta receptor 3)
- MEF2C (myocyte enhancer factor 2C)
- FGFR2 (fibroblast growth factor receptor 2)
- MIR222 (microRNA 222)

Genes annotated directly: involved in, ISS; IEA (6):
NOTCH1, RBPJ, ERBB4, TBX2, TBX20, BMPR1A

Complexes and other annotated entities (1):
- hsa-miR-23b-3p: involved in, IDA PMID:28111633

GO term: positive regulation of cardiac muscle cell proliferation
Any process that activates or increases the frequency, rate or extent of cardiac muscle cell proliferation.
Identifier: GO:0060045
Parent terms: is a positive regulation of cell population proliferation; is a positive regulation of cardiac muscle tissue growth; is a regulation of cardiac muscle cell proliferation
Regulates: positively regulates cardiac muscle cell proliferation
